Organism: Homo sapiens
Source: Harmonizome dataset GeneRIF Biological Term Annotations
Set type: biological term
Association: gene-biological term associations from literature-supported statements describing functions of genes
Measurement: association by literature curation

Genes (62):
- MSMB (microseminoprotein beta)
- SLC2A1 (solute carrier family 2 member 1)
- CRP (C-reactive protein)
- CXCR2 (C-X-C motif chemokine receptor 2)
- AR (androgen receptor)
- F5 (coagulation factor V)
- CTNNA3 (catenin alpha 3)
- STAR (steroidogenic acute regulatory protein)
- FUS (FUS DNA/RNA binding protein)
- LAMA4 (laminin subunit alpha 4)
- TAPBP (TAP binding protein)
- APP (amyloid beta precursor protein)
- PRNP (prion protein (Kanno blood group))
- SOX7 (SRY-box transcription factor 7)
- APAF1 (apoptotic peptidase activating factor 1)
- VEGFC (vascular endothelial growth factor C)
- MICB (MHC class I polypeptide-related sequence B)
- ACYP1 (acylphosphatase 1)
- PHOX2B (paired like homeobox 2B)
- TLR4 (toll like receptor 4)
- FCER2 (Fc epsilon receptor II)
- ITGB1 (integrin subunit beta 1)
- COL17A1 (collagen type XVII alpha 1 chain)
- VDR (vitamin D receptor)
- PMP22 (peripheral myelin protein 22)
- OPHN1 (oligophrenin 1)
- VANGL1 (VANGL planar cell polarity protein 1)
- FBXW4 (F-box and WD repeat domain containing 4)
- SNAPIN (SNAP associated protein)
- ACKR3 (atypical chemokine receptor 3)
- PITPNB (phosphatidylinositol transfer protein beta)
- AKT1 (AKT serine/threonine kinase 1)
- LMNB1 (lamin B1)
- GPIHBP1 (glycosylphosphatidylinositol anchored high density lipoprotein binding protein 1)
- JAK2 (Janus kinase 2)
- MYCN (MYCN proto-oncogene, bHLH transcription factor)
- RAB7A (RAB7A, member RAS oncogene family)
- FGD1 (FYVE, RhoGEF and PH domain containing 1)
- ADRB2 (adrenoceptor beta 2)
- MYD88 (MYD88 innate immune signal transduction adaptor)
- GALNT3 (polypeptide N-acetylgalactosaminyltransferase 3)
- FLNA (filamin A)
- CEP76 (centrosomal protein 76)
- RNASE2 (ribonuclease A family member 2)
- FN1 (fibronectin 1)
- LRP1 (LDL receptor related protein 1)
- ALK (ALK receptor tyrosine kinase)
- ABCB9 (ATP binding cassette subfamily B member 9)
- CR2 (complement C3d receptor 2)
- NFKB1 (nuclear factor kappa B subunit 1)
- NEWENTRY
- CXCR1 (C-X-C motif chemokine receptor 1)
- DHX9 (DExH-box helicase 9)
- B2M (beta-2-microglobulin)
- CX3CR1 (C-X3-C motif chemokine receptor 1)
- CHRNA7 (cholinergic receptor nicotinic alpha 7 subunit)
- RILP (Rab interacting lysosomal protein)
- SPRR3 (small proline rich protein 3)
- GGCT (gamma-glutamylcyclotransferase)
- WFDC1 (WAP four-disulfide core domain 1)
- DYRK1A (dual specificity tyrosine phosphorylation regulated kinase 1A)
- TBK1 (TANK binding kinase 1)

Gene set: extra
